# WAY-625929

Organism: Homo sapiens
Source: Probes & Drugs

Targets (4):
- AMPC: biochemical pActivity 4.65
- LEF: biochemical pActivity 5.3
- ALDH1A1 (aldehyde dehydrogenase 1 family member A1): biochemical pActivity 4.7
- KDM4E (lysine demethylase 4E): biochemical pActivity 4.5
